Organism: Rattus norvegicus
Source: Alliance of Genome Resources disease annotations
Evidence codes: IEA electronic annotation

Associated genes (1):
- Nme5 (NME/NM23 family member 5): implicated via orthology, IEA based on NME5 (Hsa)

Disease: primary ciliary dyskinesia 48
A primary ciliary dyskinesia characterized by recurrent upper and lower respiratory infections due to impaired ciliary movement and clearance, resulting from defects in the radial spokes and central pairs of microtubules in motile cilia that has material basis in homozygous mutation in the NME5 gene on chromosome 5q31. Situs abnormalities have not been reported.
Identifier: DOID:0070761
Synonyms: CILD48; primary ciliary dyskinesia-48 without situs inversus
Parent terms: is a autosomal recessive disease; is a primary ciliary dyskinesia
